Paraspeckles
Homo sapiens, Harmonizome dataset COMPARTMENTS Text-mining Protein Localization Evidence Scores 2025

Discrete subnuclear bodies in the interchromatin nucleoplasmic space, often located adjacent to nuclear specks. 10-20 paraspeckles are typically found in human cell nuclei. (Gene Ontology, GO_0042382)

Link: http://amigo.geneontology.org/amigo/term/GO:0042382
Set type: cellular component
Association: protein-cellular component associations from automated text-mining of biomedical literature
Measurement: association by text-mining

Genes (1000):
NONO SFPQ PSPC1 RBM14-RBM4 FUS TARDBP HNRNPK SRSF2 CPSF6 HNRNPA1 MATR3 TUG1 TMC6 G3BP1 HNRNPA2B1 ADARB2 HNRNPU COIL ADAR KHDRBS1 HNRNPC SRSF1 ELAVL1 HNRNPDL NUDT21
EZH2 TIA1 EWSR1 TP53 WDR5 STAU1 SLC7A2 HNRNPL DDX60 HNRNPH1 PTBP1 CAPRIN1 DROSHA PIWIL4 HNRNPM HNRNPD PIWIL1 RRM1 CXCL8 PABPC1 CARM1 DICER1 MYC FBL KDM1A
ATXN2 DAZAP1 FMR1 CTCF AGO2 DDX3X H3-3B H3C7 H3-4 H3C13 H3-5 H3-7 RRM2 LSM2 HNRNPAB SOX2 HNRNPH3 POU5F1 DDX4 SAFB TIAL1 DNAJC5 RBMX RCOR1 NPM1
UBAP2L DGCR8 PTGDR HNRNPA3 NICN1 MBNL1 YBX1 HNRNPF HEXIM1 BRD4 TAF15 DDX5 FOXN3 GAPDH YTHDC1 NEURL3 ADA SRSF3 STAT3 EIF4A1 YY1 CTNNB1 RBFOX2 SMARCA4 DNMT1
SUZ12 METTL3 FXR1 DDX6 RIGI EIF4A2 ALKBH5 TNPO1 ZEB1 EDC3 G3BP2 NANOG PABPN1 PRKDC EP300 ILF3 IGF2 CDKN2B SMN1 DYRK3 SIN3A U2AF2 SMN2 NXF1 RBM8A
POLI TP53BP1 LIN28A PML HNRNPH2 ALYREF SRSF5 SOX21 SRRM2 CDKN2A PTBP2 ZNF44 DDX56 IGF2BP1 ZNF629 XPO1 EHMT2 ZNF763 ZNF501 BACE1 ZNF436 XRN1 DCP2 EIF4E NFYA
DDX17 EPAS1 BRCA1 ZNF569 SLC6A4 CBX5 ESR1 MBNL3 DHX9 PNN XPO5 UPF1 MECP2 CCND1 YTHDF2 CELF1 EIF2AK2 PUM1 DLX6 SRSF7 CPSF7 HDAC1 QKI ATXN1 KCNQ1
FXR2 CTCFL AKT1 MEX3B XRCC5 PQBP1 PURA PTEN EIF5B CGAS E2F1 PCBP2 MTOR SYNCRIP DLX5 PATL1 XRN2 CDK9 EIF4G1 TCF20 SPOP YTHDF1 CDPF1 EXOSC10 TGFB1
ZEB2 DAXX HIF1A RBM4 MTREX DDX39B SNUPN SS18L1 TNRC6A MBNL2 TLR3 EIF2S1 VCP PPP1R10 MAPT CBX7 RARA RBM5 DNMT3A NR3C1 TINCR SOD1 CCT2 IGF2BP2 SRSF9
DDX1 HSPA4 DNMT3B CIRBP UBQLN2 CCNL1 RBM15 DHX36 ILF2 FRMD8 DZIP3 EIF4A3 ZFP36L1 NPAT LSM14A PIK3CG HNRNPR PIK3CB XRCC6 CDK6 NUP98 PIK3CA YTHDF3 ZNF207 OIP5
PARP1 MDM2 SDHC RBM10 SRPK1 CLSTN1 METTL14 CPEB1 SNRNP70 RBM7 KMT2A IL6 PHGDH PUM2 ANXA10 NOLC1 CCDC57 ZC3H8 NFKB1 COLEC11 AREG HOXA13 CBX2 PCBP1 TSLIG3A
GAGE12F RBM4B PRMT1 SUMO1 SETX ZNF24 CNBP LSM4 NHEJ1 IRF3 HNRNPLL MX1 CMPK2 CREB1 REST H2BC21 SIRT1 ZFC3H1 SF1 NAGK LBR E2F3 ATM PTK6 RNASEL
GADD45A SRRM1 IFITM3 SOX9 DCP1A KHSRP BCL2 AGGF1 DIS3 TRIM25 KLF4 EGFR JAG2 EIF3B CELF3 NUP43 USP32 SRSF4 IFIH1 HNRNPUL1 BDNF ACOD1 PSIP1 GRSF1 EML3
HMGA2 EXOSC3 SRSF6 IRF7 DLK1 HNRNPA0 NUP153 KAT2A CCNT1 EIF4B WRAP53 AGO1 PURB KAT2B SNCA IGF2R IFNB1 NOL12 IFNG TET1 POTEF XRCC4 TTBK1 PSTPIP1 TRIM28
CASP3 SUV39H1 HDAC9 INS LMNB1 SMC1A LRRK2 ZNFX1 NSRP1 RACK1 NCK1 HSF1 FAM107B KDM6A TRA2B H2AC20 TNPO3 H2AC19 ATXN7L3B IGF1R MRLN TET2 CDX2 FAM76B CXCL10
MTLN SRSF10 PHAX SNAI1 MYEF2 DIO3 RANBP2 PRPF3 GSK3B SPI1 INTS11 TNF COMMD3-BMI1 SCAF1 GATA3 H1-0 ASCC3 HOXA2 HOXD10 TCHP KPNB1 THRAP3 ZBTB45 CDK2 STAU2
PTBP3 UBTF HOXA11 HSP90AB1 HSP90AA1 STAT1 TCF21 BST2 HDAC3 YAP1 BZW1 HOXA9 LSM1 SOX4 IFIT3 ANKRD54 FGFR2 AKAP8 DDX39A FTO APP TBK1 MMUT SPAAR TUNAR
RUNX2 IL1B RAD50 SLTM PARG ERBB2 WTAP PABPC4 ADARB1 GABBR2 POU3F3 NPHS1 GNL1 NXT1 HDAC6 CEBPA DLX2 HDAC2 CASP8AP2 TIGD3 MZF1 SNRPA KCNAB2 FZR1 MYOD1
F11R SRRT CLN3 TLR4 ANXA11 RAD52 NCBP1 PAPOLG ALKBH1 CPEB3 EIF4H OPTN KDM2A CDC5L NLRP3 RBM39 CDK7 PAPOLB FBF1 SMG5 DKC1 BCL11A PKM ZNF326 TSHZ2
SPECC1 BBC3 TRAF6 PAPOLA SLC22A3 SNAI2 OGT SNIP1 RALY ISG20 RELA TERT HOXA4 SMARCA5 SORL1 KLF12 STMN2 SRC BAX RUNX1 LSM11 H2AX IGF2BP3 EIF4G3 OASL
RPS6KB1 RNF8 NOTCH1 NAA40 CDKN3 PDCD4 UNC119 ANKRD40CL CPEB2 GATA6 TNRC6B PPHLN1 MOV10 CBX4 CREBBP AMER1 CD4 MBD1 TARBP2 CASP1 NRAS SUMO2 ATRX UBE2I ZC3H11A
SMAD2 ZFP36 AIM2 SMARCA1 PCBP4 TRA2A LSM10 PGK1 PAX6 ATXN7 TBP IL7R AGO4 APOBEC3G HOXC12 RIMS4 GAGE12G AXIN2 CD8A LATS1 RAD51 PRMT5 KDM6B DISC1 KDM5C
ABL1 SPINDOC CIZ1 UCHL1 ELAVL4 DHX15 PARN TFPI JARID2 TCF7L2 HIPK3 RPS15A MAVS SLCO6A1 DUSP11 VIRMA ISG15 ZNF43 CSTF2 SIRT6 TMEM18 BRCA2 AHNAK KMT5C PGR
CPSF3 DDX19A FOXO3 ADAD2 RUNX3 GSG1L ROCK1 NBDY H2BC9 H2BC14 IFIT2 FOXO1 RNASEH1 DNAH8 DLX1 KHDRBS3 TM7SF3 DHX30 JUN YTHDC2 NUTF2 H2BC12 HDAC4 GLE1 LIN28B
EGF GOLPH3 DNAJB1 PXDN WASL H2BC4 H2BC1 H1-4 KIAA1755 PXDNL H1-2 H2BC5 ATAD2 SLIRP H2BK1 MYD88 H2BW1 H2BW2 H2BC12L SRY CDK4 H2BC13 RBM45 H2BC18 BARD1
SPHK1 SF3B3 PABPC1L2A H2BC17 H2BC26 INTS9 ESRP2 H2BC15 SRSF12 TCF7 H2BC3 H2BC11 AMER3 LGALS4 SART3 ITPRIP FOS LMNB2 CHEK1 SMIM10L2B SQSTM1 SPOPL RASSF1 IFI6 SETD1A
ASCC2 CDK1 CPEB4 NCOA6 PINK1 PCDH10 TDRD3 ZMYM5 TOPBP1 INTS3 PNISR PRRC2C CPSF2 SETDB1 PABPC4L APEX2 CCL2 FN1 ARHGAP26 SREBF1 PRPF8 KREMEN1 ERBB4 TGFB2 SMCHD1
BCL2L11 ATG3 HSPB2 RWDD3 PABPC1L IFIT1 AK6 PNPT1 METTL1 SOX7 GAR1 AKR1C3 ZC3HAV1 SMARCC1 GRIA2 TRIM56 NLRC4 PCGF3 MDFIC NSUN2 TEX10 KLF2 SATB1 HAND2 SAFB2
BIRC3 CD44 POLR2A EGR1 DHFR FOXA1 METTL16 SNRPB2 AFAP1 MED26 HOXC11 RNPS1 ASCL1 PCNA KLF5 PGBD1 TUFT1 EIF2AK4 MRNIP ZC3H3 RNASE7 PABPC5 TGFBR1 LDHA SYNGAP1
ZSCAN1 SMG7 U2SURP SNRPN PBOV1 STAT4 BAZ2B MEN1 SP100 PCCB EDC4 RBM20 RBM25 ETS1 TUT1 HNMT PURG DBR1 DVL2 SFMBT2 DMPK CHIA PRDM14 CLEC20A ZNF404
KDM5B IL10 PPEF1 ANG IFNA1 TFF1 MYOG STUB1 RDH13 RANGAP1 RNF138 CXCL1 CCL5 SH3PXD2A DAZ1 HSPB3 LATS2 ASB5 SERPINA2 MMP2 L1TD1 STRIT1 PFN1 YBX3 SDHD
MDC1 NUP107 CHMP2B MED15 MEF2D PRUNE2 BEAN1 CRY2 SUPT4H1 GTF2B INTS10 ASH1L INTS6 KDM5A HPRT1 MAF SLITRK5 RPLP0 MYBBP1A BRAF PPARG LRATD2 RIPK2 RAVER1 CD274
CHCHD10 JAK2 NOP2 CUL4A AMER2 NSD2 ASXL1 CDK13 DIS3L BEND4 NUP214 SLBP TRMT6 CAPN3 MAPK1 ATXN10 AKAP8L ANXA2 SYMPK MAML1 ENDOV EIF3D AZIN1 PRPF19 CCNE1
UHRF1 IRF2 RING1 H4C7 BCL2L1 PSMD11 AGO3 MAGOHB PTGS2 DCP1B AQR PHLDA1 ZNF217 TNNI2 THOC5 ZNF750 MEF2C BANF1 RNF4 SLC22A2 SMAD7 DYRK1A SMAD3 PABPC3 FOXC1
RTCB STN1 SREK1 POTEM SNRNP200 DLL3 SH2D3C GDNF SMG6 POLR1B CDK5R1 EFTUD2 IFITM1 PEPD IGF1 KPNA2 BRINP2 PPME1 JADE1 MED27 ZC3H13 SON IL18 POLR1A LTBP3
CDKN1B SOCS5 FGF4 GAD1 HDGF MMP9 MYCN AXIN1 HSPA8 SNAPC4 RPS14 RBM23 PIWIL2 ELAC2 TFIP11 RBM12B TOP2A GATA1 LMNA KLF6 PLRG1 PRPF6 ZCCHC7 SLC2A1 TEAD1
UBE3A RPL6 RBFOX1 HECW1 PYGO2 KAT5 HSPB1 DSCAM LOC102723407 ATP1B3 MEPCE EIF4G2 OLIG2 CSDE1 UIMC1 SURF6 DIRAS3 PJA1 PUF60 ULK1 RBM3 TAL1 CCNA2 HESX1 TP53INP1
RBM17 RAD21 ANXA5 RAD18 INTS1 PCDHB5 SMAD4 PRSS35 NUP62 INTS7 CSTF2T HCFC1 FOXD4L5 RPS3 ZFTRAF1 LRRC55 EEF1A1 RPS25 CUL4B NR4A2 NOP56 PRNP GRB7 H2AZ1 U2AF1
KLF1 MED12 CDIP1 SRSF11 CBX1 KDM7A EIF2AK3 IRF9 FZD9 FEM1C PPARGC1A DIS3L2 BRD3 PCF11 PGAM4 ENOX1 DAND5 RAB3IP GTF2H5 CREBRF ZHX1 HEY2 CNOT1 SOD2 MACC1
SFTPA2 HOXA10 AKIRIN1 POU2F1 ENO1 FOXM1 SOWAHD NCBP2 IFNAR1 IFNGR1 MLLT1 WT1 NUCB1 NRIP1 EEF2 ARID2 INTS2 SMURF1 IFNA2 CHEK2 CRYBG3 GEMIN8 HOXA6 HDGFL1 TRAF3
